cellular protein-containing complex localization
Homo sapiens, miEAA, miRPathDB GO Biological process mature

microRNAs (15):
- hsa-miR-130a-3p
- hsa-miR-130b-3p
- hsa-miR-148a-3p
- hsa-miR-152-3p
- hsa-miR-19b-3p
- hsa-miR-205-5p
- hsa-miR-301a-3p
- hsa-miR-301b-3p
- hsa-miR-3666
- hsa-miR-4295
- hsa-miR-454-3p
- hsa-miR-519a-3p
- hsa-miR-519b-3p
- hsa-miR-519c-3p
- hsa-miR-93-5p
